lateral sprouting involved in mammary gland duct morphogenesis
Homo sapiens, miEAA, miRPathDB GO Biological process mature

microRNAs (1):
hsa-miR-4307
